response to ionizing radiation
Bos taurus, Gene Ontology annotations

Any process that results in a change in state or activity of a cell or an organism (in terms of movement, secretion, enzyme production, gene expression, etc.) as a result of a ionizing radiation stimulus. Ionizing radiation is radiation with sufficient energy to remove electrons from atoms and may arise from spontaneous decay of unstable isotopes, resulting in alpha and beta particles and gamma rays. Ionizing radiation also includes X-rays.

Identifier: GO:0010212
Synonyms: response to ionising radiation; response to ionizing radiation stimulus
Parent terms: is a response to radiation
Child terms with annotated genes: response to X-ray (6); response to gamma radiation (13); cellular response to ionizing radiation (34)
Aspect: biological process
Evidence codes: IBA biological aspect of ancestor; IEA electronic annotation; ISS sequence or structural similarity

Genes annotated directly (8):
- ABRAXAS1 (abraxas 1, BRCA1 A complex subunit): involved in, ISS
- BABAM1 (BRISC and BRCA1 A complex member 1): involved in, IEA; ISS
- BABAM2 (BRISC and BRCA1 A complex member 2): involved in, ISS
- INIP (INTS3 and NABP interacting protein): involved in, IEA; ISS
- MRNIP (MRN complex interacting protein): involved in, IEA; ISS
- MTA1 (metastasis associated 1): involved in, IBA
- NABP1 (nucleic acid binding protein 1): involved in, IBA
- NABP2 (nucleic acid binding protein 2): involved in, ISS; IBA

Genes annotated directly: involved in, IEA (11):
LIG4, CLK2, INTS3, KAT5, TICRR, XRCC6, RFWD3, STK11, BRCA1, UIMC1, ATM

Genes annotated directly: involved in, ISS; IEA (4):
- BRCC3 (BRCA1/BRCA2-containing complex subunit 3)
- RNF168 (ring finger protein 168)
- RNF8 (ring finger protein 8)
- SMPD1 (sphingomyelin phosphodiesterase 1)

Further genes annotated to more specific terms (33):
- A0AAF6ZDH4
- ATR (ATR serine/threonine kinase)
- BARD1 (BRCA1 associated RING domain 1)
- BLM (BLM RecQ like helicase)
- BRCA2 (BRCA2 DNA repair associated)
- CDKN1A (cyclin dependent kinase inhibitor 1A)
- CLOCK (clock circadian regulator)
- CNOT12 (CCR4-NOT transcription complex subunit 12)
- DCUN1D3 (defective in cullin neddylation 1 domain containing 3)
- ECT2 (epithelial cell transforming 2)
- FANCD2 (FA complementation group D2)
- FIGNL1 (fidgetin like 1)
- GADD45A (growth arrest and DNA damage inducible alpha)
- GRB2 (growth factor receptor bound protein 2)
- HRAS (HRas proto-oncogene, GTPase)
- HSF1 (heat shock transcription factor 1)
- INTS7 (integrator complex subunit 7)
- MAP3K20 (mitogen-activated protein kinase kinase kinase 20)
- MDM2 (MDM2 proto-oncogene)
- NET1 (neuroepithelial cell transforming 1)
- NIPBL (NIPBL cohesin loading factor)
- RAD51 (RAD51 recombinase)
- RAD51AP1 (RAD51 associated protein 1)
- RAD9B (RAD9 checkpoint clamp component B)
- RHNO1 (RAD9-HUS1-RAD1 interacting nuclear orphan 1)
- RHOB (ras homolog family member B)
- SIRT1 (sirtuin 1)
- TMEM109 (transmembrane protein 109)
- WRN (WRN RecQ like helicase)
- XRCC4 (X-ray repair cross complementing 4)
- XRCC5 (X-ray repair cross complementing 5)
- XRRA1 (X-ray radiation resistance associated 1)
- YAP1 (Yes1 associated transcriptional regulator)
